# ABplppaaaap

Organism: Caenorhabditis elegans
Source: WormBase anatomy annotations

embryonic cell

Genes expressed here (4):
- egl-18 (Putative transcription factor egl-18): WBPaper00004833
- elt-6 (Transcription factor elt-6): WBPaper00004833
- hcp-3 (Histone H3-like centromeric protein hcp-3): uncertain, WBPaper00005281
- ten-1 (EGF-like domain-containing protein;Teneurin-1;Tox-GHH domain-containing protein): WBPaper00025239

Genes expressed here: enriched, WBPaper00061340 (300):
aak-1, aat-8, acdh-2, acp-1, air-2, ani-1, anoh-2, aptf-2, atf-2, B0285.3, bath-38, ben-1, bmk-1, bub-1, bug-1, C01A2.1, C04G2.10, C09G4.4, C13A2.12, C14F11.7, C16C4.18, C36B1.14, C37H5.13, C40A11.6, C49F5.6,
C50F4.6, cank-26, cav-1, ccb-2, cdh-8, cdk-1, cdka-1, cdt-1, ced-3, ceh-27, ceh-44, ceh-48, ceh-62, ces-2, chaf-1, cki-1, cks-1, clec-1, cmt-1, coh-4, col-83, cpg-4, csc-1, ctf-8, cyb-1,
cyk-4, D2030.11, dbn-1, dcp-66, div-1, dma-1, dnj-28, dot-1.5, efl-3, efn-2, egl-1, egl-38, egl-46, enee-1, enu-3.6, eor-1, erh-2, F07A5.4, F13A7.14, F13E9.11, F15A4.2, F16C3.1, F23B12.4, F23C8.13, F26F12.3,
F26F4.8, F32E10.5, F38B7.3, F39B2.3, F45E4.6, F46C3.6, F46G11.4, F46H5.3, F47B10.4, F47G4.4, F48E3.6, F52B11.5, F52B5.7, F54D5.5, F54D5.9, F54E7.9, F58H1.5, fan-1, fax-1, fbxb-35, fbxb-37, fbxb-42, fbxb-43, fbxb-44, fbxb-63,
fbxb-77, fbxb-88, fbxb-93, flcn-1, frpr-19, fsn-1, fzy-1, gcna-1, gipc-1, gpa-9, gsox-1, H14E04.2, ham-1, hasp-1, hcp-1, hcp-4, hcp-6, hex-2, hil-2, hil-3, hil-7, hinf-1, his-24, his-72, hlh-10,
hlh-13, hlh-14, hlh-2, hlh-3, hmg-1.1, hmg-1.2, hrpa-1, hst-2, htz-1, hum-4, ify-1, imph-1, ins-13, inso-1, irx-1, K01A2.4, K01F9.2, K07C11.7, kbp-1, kbp-2, klp-19, knl-2, kola-3, kpc-1, lact-7,
lad-2, lelo-3, lem-3, lgc-43, lin-1, lin-11, lin-2, lin-35, lin-5, lipt-1, lron-3, lrp-2, M01B12.4, M03E7.2, M163.11, mab-20, madf-11, mcm-4, mdf-2, metl-9, mig-13, mis-12, mix-1, mnk-1, mnm-2,
mnr-1, mps-2, mrp-1, myrf-1, ndc-80, ngn-1, nish-1, nmtn-1, nop-1, npp-16, npp-26, npr-29, nsph-3.2, nyn-2, orc-1, orc-3, pafo-1, par-3, pcaf-1, pif-1, pis-1, plag-15, plin-1, plk-1, pmp-3,
pold-2, pop-1, pqn-59, pri-2, pup-2, R07E3.7, R166.3, rba-1, rfc-3, rgs-9, rig-1, rig-4, rig-5, riok-1, rnr-1, rod-1, rpn-11, rsa-1, rsa-2, sap-49, sax-7, sdz-10, sdz-30, set-14, sft-1,
sgo-1, sld-5, smc-5, smrn-1, smu-2, soem-1, sor-1, sorb-1, spch-1, spd-2, spdl-1, sqv-8, sto-4, swah-1, sws-1, swsn-2.2, swsn-9, syd-9, syg-2, sys-1, T04F8.9, T05B11.7, T08B1.4, T09B4.5, T09B9.1,
T21C9.6, T23G5.3, T26C12.3, T28B8.1, tbca-1, tbcb-1, tcl-2, tmed-13, top-2, tost-1, ttc-5, ttx-7, uev-1, ugt-50, ugt-6, unc-6, unc-62, unc-84, W04A8.1, W04A8.4, W10D9.1, wee-1.3, Y105C5B.20, Y17D7C.6, Y17G9B.2,
Y37E11AL.2, Y37E11AL.3, Y39B6A.43, Y42H9AR.4, Y44E3A.1, Y45G5AM.7, Y47A7.2, Y47G6A.31, Y50D4A.6, Y50E8A.5, Y51H4A.1, Y53F4B.9, Y54E10BL.3, Y54G9A.5, Y69A2AR.28, Y75B8A.18, zag-1, ZC21.10, zen-4, ZK1248.19, ZK287.1, ZK512.1, ZK973.11, zyg-1, zyg-9

Identifier: WBbt:0006414
Parent terms: is a embryonic cell
